# 46,XY difference of sex development-adrenal insufficiency due to CYP11A1 deficiency

Organism: Homo sapiens
Source: Orphanet rare diseases and associated genes

A rare, genetic, developmental defect during embryogenesis disorder characterized by severe, early-onset, salt-wasting adrenal insufficiency and ambiguous/female external genitalia (irrespective of chromosomal sex) due to mutations in the CYP11A1 gene. Milder cases may present delayed onset of adrenal gland dysfunction and genitalia phenotype may range from normal male to female in individuals with 46,XY karyotype. Imaging studies reveal hypoplastic/absent adrenal glands and biochemical findings include low serum cortisol, mineralocorticoids, androgens, and sodium, with elevated potassium levels.

Associated genes (1):
- CYP11A1 (cytochrome P450 family 11 subfamily A member 1): disease-causing germline mutation(s) (loss of function), PMID:18182448 PMID:15507506 PMID:11502818

Identifier: ORPHA:168558
Parent terms: is a 46,XY difference of sex development due to adrenal and testicular steroidogenesis defect; is a Genetic chronic primary adrenal insufficiency
